nuclear migration during mitotic telophase
Candida dubliniensis CD36, Gene Ontology annotations

The dynein-driven microtubule based nuclear migration, whereby daughter nuclei are positioned away from the cell division site prior to cytokinesis.

Identifier: GO:0090561
Parent terms: is a nuclear migration along microtubule
Aspect: biological process
Evidence codes: IEA electronic annotation

Genes annotated directly (2):
- KAR3 (Kar3p): acts upstream of or within, IEA
- MYO1 (myosin 1): acts upstream of or within, IEA
